Relations of Homo sapiens IFNA21 in curated interaction databases, through Pathway Commons

IFNA21 interacts with ADAMTS1 (IntAct/BioGRID) [PMID 28514442]; ATP11B (IntAct/BioGRID) [PMID 28514442, 33961781]; BHLHE22 (IntAct) [PMID 33179750]; CD109 (IntAct/BioGRID) [PMID 28514442, 33961781]; COL4A2 (IntAct/BioGRID) [PMID 28514442]; CPD (BioGRID) [PMID 33961781]; EMC3 (IntAct/BioGRID) [PMID 28514442, 33961781]; EMC4 (IntAct/BioGRID) [PMID 28514442]; EMC7 (IntAct/BioGRID) [PMID 28514442]; EMC8 (BioGRID) [PMID 33961781]; FAM228A (IntAct/BioGRID) [PMID 28514442, 33961781]; FKBP7 (BioGRID) [PMID 33961781]; HCCS (IntAct/BioGRID) [PMID 28514442, 33961781]; HOXC9 (IntAct) [PMID 33179750]; IFI44 (IntAct/BioGRID) [PMID 28514442, 33961781]; IFI44L (IntAct/BioGRID) [PMID 28514442, 33961781]; IFIT1 (IntAct/BioGRID) [PMID 28514442, 33961781]; IFIT3 (IntAct/BioGRID) [PMID 28514442, 33961781]; IFNA1 (IntAct/BioGRID) [PMID 28514442, 33961781]; IFNA13 (IntAct/BioGRID) [PMID 28514442, 33961781]; IFNA14 (IntAct/BioGRID) [PMID 28514442, 33961781]; IFNA4 (IntAct/BioGRID) [PMID 28514442, 33961781]; IFNA6 (IntAct/BioGRID) [PMID 28514442, 33961781]; IRF2 (IntAct) [PMID 33179750]; IRX4 (IntAct) [PMID 33179750].
IFNA21 interacts with IRX6 (IntAct) [PMID 33179750]; ISG15 (IntAct/BioGRID) [PMID 28514442, 33961781]; ISL2 (IntAct) [PMID 33179750]; LRFN1 (IntAct/BioGRID) [PMID 28514442, 33961781]; MBP (BioGRID) [PMID 33961781]; MSRB3 (IntAct/BioGRID) [PMID 28514442]; NDST2 (IntAct/BioGRID) [PMID 28514442]; PCYOX1L (IntAct/BioGRID) [PMID 28514442, 33961781]; POU2F2 (IntAct) [PMID 33179750]; REEP5 (IntAct/BioGRID) [PMID 28514442, 33961781]; SUMF1 (IntAct/BioGRID) [PMID 28514442]; TBX22 (IntAct) [PMID 33179750]; TBXT (IntAct) [PMID 33179750]; UBR3 (IntAct/BioGRID) [PMID 28514442, 33961781].
IFNA21 is in a complex with IFNAR1 (IntAct) [PMID 12040185, 14681455, 15561601, 23046138, 30936491]; IFNAR2 (IntAct) [PMID 12040185, 14681455, 15561601, 23046138, 30936491]; JAK1 (IntAct) [PMID 12040185, 14681455, 15561601, 23046138, 30936491]; TYK2 (IntAct) [PMID 12040185, 14681455, 15561601, 23046138, 30936491].